# formaldehyde catabolic process

Organism: Escherichia coli K-12
Source: Gene Ontology annotations
Aspect: biological process
Evidence codes: IBA biological aspect of ancestor; IEA electronic annotation; IMP mutant phenotype

The chemical reactions and pathways resulting in the breakdown of formaldehyde (methanal, H2C=O), the simplest aldehyde.

Genes annotated directly (3):
- frmA (S-(hydroxymethyl)glutathione dehydrogenase): acts upstream of or within, IMP PMID:1731906 | involved in, IEA; IBA
- frmB (S-formylglutathione hydrolase FrmB): involved in, IEA
- yeiG (S-formylglutathione hydrolase/S-lactoylglutathione hydrolase): acts upstream of or within, IMP PMID:16567800 | involved in, IEA

Identifier: GO:0046294
Synonyms: formaldehyde breakdown; formaldehyde catabolism; formaldehyde degradation; methanal catabolic process; methanal catabolism
Parent terms: is a small molecule catabolic process; is a aldehyde catabolic process; is a formaldehyde metabolic process; is a cellular detoxification of aldehyde
